NEURODEVELOPMENTAL DISORDER WITH HYPOTONIA AND VARIABLE INTELLECTUAL AND BEHAVIORAL ABNORMALITIES
Homo sapiens, Rat Genome Database disease ontology annotations

A disease characterized by early-onset hypotonia, delayed walking, poor speech, and impaired intellectual development. Brain imaging tends to show delayed myelination, thin corpus callosum, and/or enlarged ventricles.

Identifier: DOID:9000637
Synonyms: NEDHIB; POLR2A-RELATED CONDITION
Parent terms: is a Neurodevelopmental Disorders; is a Muscle Hypotonia; is a Congenital Abnormalities
Evidence codes: IAGP association of genotype and phenotype

Genes annotated directly (3):
- GATM (glycine amidinotransferase): IAGP from ClinVar
- POLR2A (RNA polymerase II subunit A): IAGP from ClinVar; IAGP from OMIM; IAGP from ClinVar PMID:19344873; 4 more
- PUF60 (poly(U) binding splicing factor 60): IAGP from ClinVar PMID:25741868
